# rhythmic behavior

Organism: Sus scrofa
Source: Gene Ontology annotations
Aspect: biological process
Evidence codes: IEA electronic annotation

The specific behavior of an organism that recur with measured regularity.

Genes annotated directly (1):
- KCNQ1 (potassium voltage-gated channel subfamily Q member 1): involved in, IEA

Further genes annotated to more specific terms (14):
BTBD9 CIART EGR1 GPR157 GPR176 HCRTR2 ID2 KCND2 MC3R NCOA2 NR1D2 PLN TP53 USP2

Identifier: GO:0007622
Synonyms: rhythmic behavioral response to stimulus; rhythmic behaviour; rhythmic behavioural response to stimulus
Parent terms: is a behavior
Child terms with annotated genes: circadian behavior (14)
